# mRNA splicing, via spliceosome

Organism: Xenopus tropicalis
Source: Gene Ontology annotations
Aspect: biological process
Evidence codes: IBA biological aspect of ancestor; IEA electronic annotation; ISS sequence or structural similarity

The joining together of exons from one or more primary transcripts of messenger RNA (mRNA) and the excision of intron sequences, via a spliceosomal mechanism, so that mRNA consisting only of the joined exons is produced.

Genes annotated directly (6):
- eif4a3 (eukaryotic translation initiation factor 4A3, gene 1): acts upstream of or within, ISS | involved in, IBA
- prpf31 (pre-mRNA processing factor 31): acts upstream of or within, IEA; ISS | involved in, IBA
- snrnp70 (small nuclear ribonucleoprotein, U1 70kDa subunit): acts upstream of or within, ISS | involved in, IBA
- syf2 (SYF2 pre-mRNA splicing factor): acts upstream of or within, ISS; IEA
- smu1 (SMU1, DNA replication regulator and spliceosomal factor): acts upstream of or within, IEA; ISS
- cwc15 (CWC15 spliceosome-associated protein): acts upstream of or within, IEA; ISS

Genes annotated directly: acts upstream of or within, IEA (34):
- ppie (peptidylprolyl isomerase E (cyclophilin E))
- snw1 (SNW domain containing 1)
- gcfc2 (GC-rich sequence DNA-binding factor 2)
- htatsf1 (HIV-1 Tat specific factor 1)
- wbp4 (WW domain binding protein 4)
- snrpd2 (small nuclear ribonucleoprotein D2 polypeptide)
- slu7 (SLU7 homolog, splicing factor)
- sf3b1 (splicing factor 3b subunit 1)
- sf1 (splicing factor 1)
- strap (serine/threonine kinase receptor associated protein)
- yju2b (YJU2 splicing factor homolog B)
- snrnp200 (small nuclear ribonucleoprotein, U5 200kDa subunit)
- crnkl1 (crooked neck pre-mRNA splicing factor 1)
- snrnp25 (small nuclear ribonucleoprotein, U11/U12 25kDa subunit)
- txnl4a (thioredoxin like 4A)
- sart1 (SART1, U4/U6.U5 tri-snRNP-associated protein 1)
- rsrc1 (arginine/serine-rich coiled-coil 1)
- dhx16 (DEAH-box helicase 16)
- lsm7 (LSM7 homolog, U6 small nuclear RNA and mRNA degradation associated)
- aqr (aquarius intron-binding spliceosomal factor)
- snrpc (small nuclear ribonucleoprotein polypeptide C)
- snrpa1 (small nuclear ribonucleoprotein polypeptide A')
- yju2 (YJU2 splicing factor homolog)
- lsm8 (LSM8 homolog, U6 small nuclear RNA associated)
- prpf38b (pre-mRNA processing factor 38B)
- prpf8 (pre-mRNA processing factor 8)
- snrpe (small nuclear ribonucleoprotein polypeptide E)
- sf3b6 (splicing factor 3b subunit 6)
- ddx46 (DEAD-box helicase 46)
- tfip11 (tuftelin interacting protein 11)
- rbm17 (RNA binding motif protein 17)
- lsm4 (LSM4 homolog, U6 small nuclear RNA and mRNA degradation associated)
- paxbp1 (PAX3 and PAX7 binding protein 1)
- cfap410 (cilia and flagella associated protein 410)

Genes annotated directly: acts upstream of or within, IEA | involved in, IBA (27):
cdc40, cdc5l, ddx23, ddx41, dhx38, dhx8, gpkow, lsm2, lsm3, lsm6, phf5a, plrg1, prpf19, prpf3, prpf6, rbmx2, sf3a3, sf3b4, sf3b5, snrpf, snrpg, txnl4b, u2af1, xab2, zcrb1,
zmat2, zrsr2

Genes annotated directly: acts upstream of or within, ISS (5):
prpf38a, bcas2, rbm8a, mettl14, casc3

Genes annotated directly: involved in, IBA (45):
prpf4 cwf19l2 c8h9orf78 wdr83 tra2a hnrnpa3 snrpb2 cwc22 znf608 ppil1 cwf19l1 lsm5 dhx40 rnf113a rnpc3 snrpb ncbp2 hnrnpa2b1 dbr1 ythdc1 ddx39b rbmx snu13 prpf40b bud13
eftud2 nova1 ddx39a ubl5 snrnp35 ik hnrnpa1 hnrnpa0 rbm5 sf3b2 LOC100498473 nova2 prpf40a bud31 cirbp sf3b3 snrpa mfap1 tra2b cwc25

Further genes annotated to more specific terms (52):
aar2, cactin, celf1, celf2, celf3, celf4, celf5, clns1a, coil, ddx17, ddx20, ddx5, dnajc17, gemin2, gemin4, gemin5, gemin6, gemin7, gemin8, hnrnpu, hnrnpul1, hnrnpul2, ilf3, isy1, khdc4,
LOC100144966, LOC101733192, luc7l, luc7l2, luc7l3, pqbp1, prmt7, prp4k, prpf18, prpf39, prpf39.2, puf60, rbm22, scaf11, sde2, sf3a1, sf3a2, sfpq, sfswap, snrpd1, snrpd3, srpk1, srpk2, srpk3, u2af2,
usp39, XB5772073

Identifier: GO:0000398
Synonyms: nuclear mRNA splicing, via spliceosome
Parent terms: is a RNA splicing, via transesterification reactions with bulged adenosine as nucleophile; is a mRNA processing
Child terms with annotated genes: spliceosomal complex assembly (28); alternative mRNA splicing, via spliceosome (10); spliceosomal snRNP assembly (21); spliceosomal complex disassembly (2); spliceosomal conformational changes to generate catalytic conformation (5); mRNA cis splicing, via spliceosome (22); spliceosome-depend formation of circular RNA (1)
